Organism: Homo sapiens
Source: Harmonizome dataset GO Biological Process Annotations 2015 (part 2 of 3)
Set type: biological process

Genes, continued:
HES7, HESX1, HEXA, HEXB, HEXD, HEXIM1, HEXIM2, HEY1, HEY2, HEYL, HGD, HGF, HGFAC, HGSNAT, HHAT, HHEX, HHIP, HHIPL1, HHIPL2, HIBADH, HIBCH, HIC1, HIC2, HIF1A, HIF1AN,
HIF3A, HINFP, HINT1, HINT2, HIP1, HIPK1, HIPK2, HIPK3, HIPK4, HIRA, HIVEP1, HIVEP2, HIVEP3, HK1, HK2, HK3, HKDC1, HLCS, HLF, HLTF, HLX, HM13, HMBOX1, HMBS, HMCES,
HMG20A, HMG20B, HMGA1, HMGA2, HMGB1, HMGB2, HMGB3, HMGCL, HMGCR, HMGCS1, HMGCS2, HMGN1, HMGN5, HMMR, HMX1, HMX2, HMX3, HNF1A, HNF1B, HNF4A, HNF4G, HNRNPA0, HNRNPA1, HNRNPA1L2, HNRNPA2B1,
HNRNPA3, HNRNPC, HNRNPD, HNRNPDL, HNRNPF, HNRNPH1, HNRNPH2, HNRNPH3, HNRNPK, HNRNPL, HNRNPLL, HNRNPM, HNRNPR, HNRNPU, HNRNPUL1, HOGA1, HOMEZ, HOPX, HORMAD1, HOXA1, HOXA10, HOXA11, HOXA13, HOXA2, HOXA3,
HOXA4, HOXA5, HOXA6, HOXA7, HOXA9, HOXB1, HOXB13, HOXB2, HOXB3, HOXB4, HOXB5, HOXB6, HOXB7, HOXB8, HOXB9, HOXC10, HOXC11, HOXC12, HOXC13, HOXC4, HOXC5, HOXC6, HOXC8, HOXC9, HOXD1,
HOXD10, HOXD11, HOXD12, HOXD13, HOXD3, HOXD4, HOXD8, HOXD9, HPD, HPDL, HPGD, HPGDS, HPN, HPRT1, HPSE, HPSE2, HPX, HR, HS2ST1, HS3ST1, HS3ST2, HS3ST3A1, HS3ST3B1, HS3ST4, HS3ST5,
HS6ST1, HS6ST2, HS6ST3, HSCB, HSD11B1, HSD11B2, HSD17B1, HSD17B10, HSD17B11, HSD17B12, HSD17B14, HSD17B2, HSD17B3, HSD17B4, HSD17B6, HSD17B7, HSD17B8, HSD3B1, HSD3B2, HSD3B7, HSF1, HSF2, HSF2BP, HSF4, HSF5,
HSP90AA1, HSP90AB1, HSP90B1, HSPA14, HSPA1L, HSPA2, HSPA4L, HSPA5, HSPA6, HSPA8, HSPA9, HSPBP1, HSPD1, HSPE1, HSPE1-MOB4, HSPG2, HSPH1, HTATSF1, HTR2B, HTR2C, HTRA1, HTRA2, HTRA3, HTRA4, HTT,
HUNK, HUS1, HUS1B, HUWE1, HYAL1, HYAL2, HYAL3, HYAL4, HYOU1, IAH1, IARS1, IARS2, ICE1, ICE2, ICMT, ID1, ID2, ID3, ID4, IDE, IDH1, IDH2, IDH3A, IDH3B, IDH3G,
IDI1, IDI2, IDNK, IDO1, IDO2, IDS, IDUA, IFI16, IFI27, IFIH1, IFNAR1, IFNL4, IFT172, IFT57, IGF1, IGF1R, IGF2, IGF2BP3, IGFALS, IGFBP1, IGFBP2, IGFBP3, IGFBP4, IGFBP5, IGFBP6,
IGHMBP2, IHH, IKBKB, IKBKE, IKBKG, IKZF1, IKZF2, IKZF3, IKZF4, IKZF5, IL12B, IL12RB1, IL12RB2, IL15, IL16, IL17A, IL17F, IL18, IL19, IL1RAP, IL1RN, IL21, IL24, IL33, IL4,
IL6ST, ILF2, ILF3, ILK, ILKAP, IMMP1L, IMMP2L, IMP3, IMP4, IMPA1, IMPA2, IMPDH1, IMPDH2, ING2, ING3, ING4, ING5, INHA, INHBA, INIP, INO80, INO80B, INO80C, INO80D, INO80E,
INPP1, INPP4A, INPP4B, INPP5A, INPP5B, INPP5D, INPP5E, INPP5F, INPP5J, INPP5K, INPPL1, INS, INSIG1, INSIG2, INSM1, INSM2, INSR, INSRR, INTS1, INTS10, INTS11, INTS12, INTS2, INTS3, INTS4,
INTS5, INTS6, INTS7, INTS8, INTS9, IP6K1, IP6K2, IP6K3, IPPK, IRAK1, IRAK1BP1, IRAK2, IRAK3, IRAK4, IRF1, IRF2, IRF2BP1, IRF2BP2, IRF3, IRF4, IRF5, IRF6, IRF7, IRF8, IRF9,
IRS1, IRS2, IRX3, IRX5, ISG15, ISG20, ISG20L2, ISX, ISYNA1, ITCH, ITGB1BP1, ITGB3, ITGB3BP, ITGB8, ITK, ITPA, ITPKA, IVD, IVL, IVNS1ABP, IWS1, JADE1, JADE2, JADE3, JAG1,
JAG2, JAK1, JAK2, JAK3, JARID2, JAZF1, JDP2, JKAMP, JMJD1C, JMJD6, JMY, JOSD1, JOSD2, JUN, JUNB, JUND, KALRN, KANK1, KANK2, KANSL1, KANSL2, KANSL3, KARS1, KASH5, KAT14,
KAT2A, KAT2B, KAT5, KAT6A, KAT6B, KAT7, KAT8, KBTBD13, KCNAB2, KCNE1, KCNIP3, KCNJ11, KCNQ1, KCTD1, KCTD10, KCTD11, KCTD13, KDELR3, KDM1A, KDM1B, KDM2A, KDM2B, KDM3A, KDM3B, KDM4A,
KDM4B, KDM4C, KDM4D, KDM4E, KDM5A, KDM5B, KDM5C, KDM5D, KDM6A, KDM6B, KDM7A, KDM8, KDR, KDSR, KEAP1, KEL, KERA, KGD4, KHDRBS1, KHDRBS2, KHDRBS3, KHK, KHSRP, KIF14, KIF22,
KIF5B, KIN, KIT, KL, KLB, KLF1, KLF10, KLF11, KLF12, KLF13, KLF15, KLF16, KLF17, KLF2, KLF3, KLF4, KLF5, KLF6, KLF7, KLF8, KLF9, KLHDC3, KLHL10, KLHL12, KLHL13,
KLHL15, KLHL17, KLHL2, KLHL20, KLHL21, KLHL22, KLHL25, KLHL3, KLHL31, KLHL36, KLHL41, KLHL42, KLHL7, KLHL8, KLHL9, KLK1, KLK10, KLK11, KLK12, KLK13, KLK14, KLK15, KLK2, KLK3, KLK4,
KLK5, KLK6, KLK7, KLK8, KLK9, KLKB1, KMO, KMT2A, KMT2B, KMT2C, KMT2D, KMT2E, KMT5A, KMT5B, KMT5C, KNG1, KPNA1, KPNA2, KPNB1, KRABD2, KRR1, KRT1, KSR1, KSR2, KY,
KYAT1, KYAT3, KYNU, L2HGDH, L3MBTL1, L3MBTL2, L3MBTL3, L3MBTL4, LAGE3, LALBA, LAP3, LARGE1, LARGE2, LARP6, LARP7, LARS1, LARS2, LAS1L, LATS1, LATS2, LBH, LBR, LBX1, LBX2, LCAT,
LCK, LCLAT1, LCMT1, LCMT2, LCN1, LCN12, LCN15, LCOR, LCORL, LCT, LCTL, LDB1, LDHA, LDHAL6A, LDHAL6B, LDHB, LDHC, LDLR, LDLRAP1, LEF1, LEO1, LEP, LEPR, LGALS13, LGALS3,
LGMN, LGSN, LHB, LHPP, LHX1, LHX2, LHX3, LHX4, LHX5, LHX6, LHX8, LIAS, LIAT1, LIF, LIG1, LIG3, LIG4, LIMD1, LIMK1, LIMK2, LIN28A, LIN28B, LIN52, LIN54, LIN9,
LIPA, LIPC, LIPE, LIPF, LIPG, LIPH, LIPI, LIPJ, LIPK, LIPM, LIPN, LIPT1, LIPT2, LITAF, LMAN1, LMAN2L, LMCD1, LMF1, LMLN, LMNA, LMO2, LMO3, LMO4, LMO7, LMTK1,
LMTK2, LMTK3, LMX1A, LMX1B, LNPEP, LNX1, LOC100653061, LOC81691, LONP1, LONP2, LONRF1, LONRF2, LONRF3, LORICRIN, LOX, LOXL1, LOXL2, LPCAT1, LPCAT2, LPCAT3, LPCAT4, LPGAT1, LPIN1, LPIN2, LPIN3,
LPL, LPXN, LRAT, LRCOL1, LRIF1, LRP1, LRP2, LRP5, LRP8, LRPAP1, LRPPRC, LRR1, LRRC41, LRRFIP1, LRRK1, LRRK2, LRSAM1, LRWD1, LSM1, LSM10, LSM11, LSM2, LSM3, LSM4, LSM5,
LSM6, LSM7, LSM8, LSS, LTA4H, LTBP4, LTC4S, LTF, LTK, LTN1, LUC7L3, LUM, LVRN, LYL1, LYN, LYPLA1, LYPLA2, LYPLAL1, LYST, LYVE1, LZTS1, M1AP, MACC1, MACROD1, MACROD2,
MAD2L1, MAD2L2, MAEL, MAF, MAF1, MAFA, MAFB, MAFF, MAFG, MAFK, MAGEA1, MAGEC2, MAGI3, MAGOH, MAGOHB, MAGT1, MAK, MALT1, MAMDC2, MAML1, MAML2, MAML3, MAMLD1, MAMSTR, MAN1A1,
MAN1A2, MAN1B1, MAN1C1, MAN2A1, MAN2A2, MAN2B1, MAN2B2, MAN2C1, MANBA, MANEA, MAP2K1, MAP2K2, MAP2K3, MAP2K4, MAP2K5, MAP2K6, MAP2K7, MAP3K1, MAP3K10, MAP3K11, MAP3K12, MAP3K13, MAP3K14, MAP3K15, MAP3K19,
MAP3K2, MAP3K20, MAP3K21, MAP3K3, MAP3K4, MAP3K5, MAP3K6, MAP3K7, MAP3K8, MAP3K9, MAP4K1, MAP4K2, MAP4K3, MAP4K4, MAP4K5, MAP6D1, MAPDA, MAPK1, MAPK10, MAPK11, MAPK12, MAPK13, MAPK14, MAPK15, MAPK3,
MAPK4, MAPK6, MAPK7, MAPK8, MAPK8IP1, MAPK9, MAPKAPK2, MAPKAPK3, MAPKAPK5, MARCHF1, MARCHF10, MARCHF11, MARCHF2, MARCHF3, MARCHF4, MARCHF5, MARCHF6, MARCHF7, MARCHF8, MARCHF9, MARF1, MARK1, MARK2, MARK3, MARK4,
MARS1, MARS2, MASP1, MASP2, MAST1, MAST2, MAST3, MAST4, MASTL, MAT1A, MAT2A, MAT2B, MATK, MAX, MAZ, MBD1, MBD2, MBD3, MBD3L1, MBD3L3, MBD3L4, MBD4, MBIP, MBL2, MBNL1,
MBNL2, MBNL3, MBOAT1, MBOAT2, MBOAT4, MBOAT7, MBTD1, MBTPS1, MBTPS2, MC1R, MCAT, MCCC1, MCCC2, MCEE, MCFD2, MCIDAS, MCM10, MCM2, MCM3, MCM3AP, MCM4, MCM5, MCM6, MCM7, MCM8,
MCM9, MCMBP, MCMDC2, MCRS1, MCTS1, MDC1, MDFIC, MDH1, MDH1B, MDH2, MDM2, MDP1, ME1, MEAF6, MECOM, MECP2, MECR, MED1, MED10, MED11, MED12, MED12L, MED13, MED13L, MED14,
MED15, MED16, MED17, MED18, MED19, MED20, MED21, MED22, MED23, MED24, MED25, MED26, MED27, MED28, MED29, MED30, MED31, MED4, MED6, MED7, MED8, MED9, MEF2A, MEF2C, MEF2D,
MEI4, MEIOB, MEIS1, MEIS2, MELK, MEN1, MEOX1, MEOX2, MEP1A, MEP1B, MEPCE, MERTK, MESD, MESP1, MESP2, MET, METAP1, METAP1D, METAP2, METTL1, METTL14, METTL15, METTL16, METTL17, METTL18,
METTL21A, METTL21C, METTL25B, METTL2A, METTL2B, METTL3, METTL4, MEX3B, MGA, MGAM, MGAT1, MGAT2, MGAT3, MGAT4A, MGAT4B, MGAT4C, MGAT4D, MGAT5, MGAT5B, MGLL, MGME1, MGMT, MGRN1, MGST2, MGST3,
MIB1, MIB2, MID1IP1, MID2, MIDEAS, MIER1, MIER2, MIER3, MIF, MINK1, MIOX, MIPEP, MITF, MIXL1, MKKS, MKNK1, MKNK2, MKRN1, MKRN2, MKRN3, MKX, MLEC, MLF1, MLH1, MLH3,
MLKL, MLLT1, MLLT10, MLLT3, MLX, MLXIP, MLXIPL, MLYCD, MMAA, MMD, MMD2, MME, MMEL1, MMP1, MMP10, MMP11, MMP12, MMP13, MMP14, MMP15, MMP16, MMP17, MMP19, MMP2, MMP20,
MMP21, MMP23B, MMP24, MMP25, MMP26, MMP27, MMP28, MMP3, MMP7, MMP8, MMP9, MMS19, MMS22L, MMUT, MNAT1, MND1, MNDA, MNT, MNX1, MOB1B, MOCOS, MOCS1, MOCS2, MOCS3, MOGAT1,
MOGAT2, MOGAT3, MOGS, MOK, MORC2, MORC3, MORF4L1, MORF4L2, MOS, MOV10, MOV10L1, MPDU1, MPG, MPHOSPH10, MPHOSPH6, MPHOSPH8, MPI, MPND, MPP1, MPP2, MPP3, MPPE1, MRE11, MRGBP, MRI1,
MRM1, MRM2, MRM3, MRPL1, MRPL10, MRPL11, MRPL12, MRPL13, MRPL14, MRPL15, MRPL16, MRPL17, MRPL18, MRPL19, MRPL2, MRPL20, MRPL21, MRPL22, MRPL23, MRPL24, MRPL27, MRPL28, MRPL3, MRPL30, MRPL32,
MRPL33, MRPL34, MRPL35, MRPL36, MRPL37, MRPL38, MRPL39, MRPL4, MRPL40, MRPL41, MRPL42, MRPL43, MRPL44, MRPL46, MRPL47, MRPL48, MRPL49, MRPL50, MRPL51, MRPL52, MRPL53, MRPL54, MRPL55, MRPL57, MRPL58,
MRPL9, MRPS10, MRPS11, MRPS12, MRPS14, MRPS15, MRPS16, MRPS17, MRPS18A, MRPS18B, MRPS18C, MRPS2, MRPS21, MRPS22, MRPS23, MRPS24, MRPS25, MRPS26, MRPS27, MRPS28, MRPS30, MRPS31, MRPS33, MRPS34, MRPS35,
MRPS5, MRPS6, MRPS7, MRPS9, MRRF, MRTFA, MRTFB, MSC, MSGN1, MSH2, MSH3, MSH4, MSH5, MSH6, MSL1, MSL2, MSL3, MSMO1, MSRA, MSRB1, MSRB2, MSRB3, MST1, MST1L, MST1R,
MSX1, MSX2, MT-ATP6, MT-ATP8, MT-CO1, MT3, MTA1, MTA2, MTAP, MTCH1, MTERF1, MTERF2, MTERF3, MTERF4, MTF1, MTFMT, MTHFD1, MTHFD1L, MTHFD2, MTHFD2L, MTHFR, MTIF2, MTIF3, MTM1, MTMR1,
MTMR14, MTMR2, MTMR3, MTMR4, MTMR6, MTMR7, MTMR8, MTO1, MTOR, MTPAP, MTR, MTREX, MTRF1L, MTRR, MTTP, MTX1, MTX2, MUC1, MUC13, MUC15, MUC16, MUC17, MUC2, MUC20, MUC21,
MUC4, MUC5B, MUC6, MUC7, MUCL1, MUL1, MUM1, MUS81, MUSK, MUTYH, MVB12A, MVB12B, MVD, MVK, MVP, MXD1, MXD3, MXD4, MXI1, MYB, MYBBP1A, MYBL1, MYBL2, MYC, MYCBP,
MYCBP2, MYDGF, MYEF2, MYF5, MYF6, MYH9, MYLIP, MYLK, MYLK2, MYLK3, MYLK4, MYNN, MYO18A, MYO3A, MYO3B, MYO5A, MYOCD, MYOD1, MYOG, MYORG, MYPOP, MYRF, MYSM1, MYT1, MYT1L,
MZF1, N4BP2, NAA10, NAA11, NAA15, NAA16, NAA20, NAA30, NAA40, NAA50, NAA60, NAAA, NAALAD2, NAALADL1, NAB1, NAB2, NABP1, NABP2, NACA, NACC1, NACC2, NADK, NADK2, NADSYN1, NAE1,
NAF1, NAGA, NAGK, NAGLU, NAGPA, NAGS, NAIP, NAMPT, NANOG, NANOS2, NANP, NANS, NAP1L1, NAPEPLD, NAPRT, NAPSA, NARS1, NARS2, NASP, NAT14, NAT16, NAT8, NAT8B, NAXD, NAXE,
NBAS, NBN, NCAN, NCAPD2, NCAPD3, NCAPG, NCAPG2, NCAPH, NCAPH2, NCBP1, NCBP2, NCEH1, NCF1, NCK1, NCOA1, NCOA2, NCOA3, NCOA4, NCOA5, NCOA6, NCOA7, NCOR1, NCOR2, NCSTN, NDEL1,
NDFIP1, NDN, NDNF, NDST1, NDST2, NDST3, NDST4, NDUFA10, NDUFAB1, NDUFS1, NDUFS6, NECAB3, NEDD4, NEDD4L, NEDD8, NEIL1, NEIL2, NEIL3, NEK1, NEK10, NEK11, NEK2, NEK3, NEK4, NEK5,
NEK6, NEK7, NEK8, NEK9, NELFA, NELFB, NELFCD, NELFE, NEU1, NEU2, NEU3, NEU4, NEURL1, NEURL1B, NEURL2, NEURL3, NEUROD1, NEUROD2, NEUROD4, NEUROD6, NEUROG1, NEUROG2, NEUROG3, NEXMIF, NEXN,
NFAT5, NFATC1, NFATC2, NFATC3, NFATC4, NFE2, NFE2L1, NFE2L2, NFE2L3, NFE4, NFIA, NFIB, NFIC, NFIL3, NFIX, NFKB1, NFKB2, NFKBIB, NFKBIZ, NFRKB, NFS1, NFX1, NFXL1, NFYA, NFYB,
NFYC, NGDN, NGF, NGFR, NGLY1, NHEJ1, NHLH1, NHLH2, NHLRC1, NHP2, NIFK, NIM1K, NIPSNAP2, NISCH, NIT2, NKAP, NKRF, NKTR, NKX2-1, NKX2-2, NKX2-3, NKX2-5, NKX2-6, NKX2-8, NKX3-1,
NKX3-2, NKX6-1, NKX6-3, NLK, NLN, NLRC4, NLRP1, NLRP12, NLRP3, NME1, NME3, NME4, NME5, NME6, NME7, NME8, NME9, NMI, NMNAT1, NMNAT2, NMNAT3, NMRK1, NMRK2, NMT1, NMT2,
NNAT, NNT, NOA1, NOBOX, NOC2L, NOC4L, NOCT, NOD1, NOL11, NOL3, NOL6, NOL8, NOL9, NOLC1, NONO, NOP10, NOP14, NOP2, NOP56, NOP58, NOS1, NOS2, NOS3, NOTCH1, NOTCH2,
NOTCH3, NOTCH4, NOTO, NOVA1, NOX1, NOX4, NOXRED1, NPAS1, NPAS2, NPAS3, NPAS4, NPAT, NPC1, NPC1L1, NPC2, NPEPL1, NPEPPS, NPL, NPLOC4, NPM1, NPM3, NPPA, NPPB, NPPC, NPR1,
NPR2, NPRL2, NPTN, NPY1R, NR0B1, NR0B2, NR1D1, NR1D2, NR1H2, NR1H3, NR1H4, NR1I2, NR1I3, NR2C1, NR2C2, NR2C2AP, NR2E1, NR2E3, NR2F1, NR2F2, NR2F6, NR3C1, NR3C2, NR4A1, NR4A2,
NR4A3, NR5A1, NR5A2, NR6A1, NRBF2, NRBP1, NRBP2, NRDC, NRF1, NRIP1, NRIP2, NRIP3, NRK, NRL, NSA2, NSD1, NSD2, NSD3, NSDHL, NSF, NSFL1C, NSMAF, NSMCE1, NSMCE2, NSMCE3,
NSMCE4A, NSRP1, NSUN2, NSUN4, NSUN5, NT5C, NT5C1A, NT5C2, NT5C3A, NT5C3B, NT5E, NT5M, NTAQ1, NTHL1, NTMT1, NTMT2, NTRK1, NTRK2, NTRK3, NUAK1, NUAK2, NUB1, NUDT1, NUDT12, NUDT15,
NUDT16, NUDT18, NUDT2, NUDT21, NUDT3, NUDT4, NUDT5, NUDT7, NUDT9, NUFIP1, NUMBL, NUP107, NUP133, NUP153, NUP155, NUP160, NUP188, NUP205, NUP210, NUP214, NUP35, NUP37, NUP42, NUP43, NUP50,
NUP54, NUP58, NUP62, NUP85, NUP88, NUP93, NUP98, NUPR1, NUS1, NUSAP1, NYNRIN, OARD1, OAS1, OAS2, OAS3, OAT, OBSCN, OC90, OCLN, OCRL, ODC1, OGA, OGDH, OGDHL, OGFOD1,
OGG1, OGN, OGT, OLAH, OLIG1, OLIG2, OLIG3, OLR1, OMA1, OMD, ONECUT1, ONECUT2, ONECUT3, OOEP, OPN1SW, OPN3, OPN4, OPN5, ORC1, ORC2, ORC3, ORC4, ORC5, ORC6, ORMDL1,
ORMDL2, ORMDL3, OS9, OSBPL1A, OSBPL5, OSGEP, OSGEPL1, OSM, OSR1, OSTC, OTC, OTOG, OTP, OTUB1, OTUB2, OTUD1, OTUD3, OTUD4, OTUD5, OTUD6A, OTUD6B, OTUD7A, OTUD7B, OTULIN, OVCH1,
OVGP1, OVOL1, OVOL2, OVOL3, OXCT1, OXSM, OXSR1, P2RX1, P2RX7, P3H1, P3H2, P3H3, P4HA1, P4HA2, P4HA3, P4HB, PA2G4, PABPC1, PABPC1L, PABPC3, PABPC4, PABPN1, PADI1, PADI2, PADI3,
PADI4, PADI6, PAF1, PAFAH1B1, PAFAH1B2, PAFAH1B3, PAFAH2, PAH, PAICS, PAIP1, PAK1, PAK2, PAK3, PAK4, PAK5, PAK6, PALB2, PAM16, PAN2, PAN3, PANK1, PANK2, PANK3, PANK4, PAPLN,
PAPOLA, PAPOLB, PAPOLG, PAPPA, PAPPA2, PAPSS1, PAPSS2, PARG, PARK7, PARL, PARN, PARP1, PARP10, PARP14, PARP15, PARP16, PARP2, PARP3, PARP4, PARP9, PARPBP, PARS2, PASK, PATL1, PATZ1,
PAWR, PAX1, PAX2, PAX3, PAX4, PAX5, PAX6, PAX7, PAX8, PAX9, PAXBP1, PAXIP1, PAXX, PBK, PBRM1, PBX1, PBX2, PBX3, PBX4, PC, PCBD1, PCBP1, PCBP2, PCBP3, PCCA,
PCCB, PCDH12, PCF11, PCGF1, PCGF2, PCGF3, PCGF5, PCGF6, PCK1, PCK2, PCLAF, PCMT1, PCMTD1, PCMTD2, PCNA, PCNP, PCOLCE, PCSK1, PCSK1N, PCSK2, PCSK4, PCSK5, PCSK6, PCSK7, PCSK9,
PCTP, PCYOX1, PCYOX1L, PCYT1A, PCYT1B, PCYT2, PDCD11, PDCD2, PDCD6, PDCD6IP, PDCD7, PDCL, PDCL3, PDE10A, PDE11A, PDE12, PDE1A, PDE1B, PDE2A, PDE3A, PDE3B, PDE4A, PDE4B, PDE4C, PDE4D,
PDE5A, PDE6A, PDE6B, PDE7A, PDE7B, PDE8A, PDE8B, PDF, PDGFB, PDGFRA, PDGFRB, PDHA1, PDHA2, PDHB, PDIA2, PDIA3, PDIA4, PDIA5, PDIA6, PDIK1L, PDILT, PDK1, PDK2, PDK3, PDK4,
PDP1, PDP2, PDPK1, PDPN, PDRG1, PDSS1, PDSS2, PDX1, PDXP, PDZD4, PDZRN3, PDZRN4, PEAK1, PECR, PEF1, PEG3, PELI1, PELI2, PELI3, PELO, PELP1, PEMT, PEPD, PER1, PER2,
PER3, PERM1, PERP, PES1, PEX11A, PEX13, PEX19, PEX2, PEX7, PFAS, PFDN1, PFDN2, PFDN4, PFDN5, PFDN6, PFKFB1, PFKFB2, PFKFB3, PFKFB4, PFKL, PFKM, PFKP, PGA4, PGA5, PGAM1,
PGAM2, PGAM4, PGAP1, PGAP2, PGAP3, PGC, PGD, PGGHG, PGGT1B, PGK1, PGK2, PGLS, PGM1, PGM2, PGM2L1, PGM3, PGM5, PGP, PGPEP1, PGPEP1L, PGR, PGS1, PHAX, PHB1, PHB2,
PHC1, PHEX, PHF1, PHF10, PHF11, PHF12, PHF13, PHF19, PHF2, PHF20, PHF21A, PHF3, PHF5A, PHF6, PHF8, PHGDH, PHKA1, PHKA2, PHKB, PHKG1, PHKG2, PHLDA1, PHLPP2, PHOSPHO1, PHOX2A,
PHOX2B, PHPT1, PHRF1, PHTF1, PHTF2, PHYH, PI4K2A, PI4K2B, PI4KA, PI4KB, PIAS1, PIAS2, PIAS3, PIAS4, PICK1, PIDD1, PIF1, PIGA, PIGB, PIGC, PIGF, PIGG, PIGH, PIGK, PIGL,
PIGM, PIGN, PIGO, PIGP, PIGQ, PIGS, PIGT, PIGU, PIGV, PIGW, PIGX, PIGY, PIGZ, PIK3C2A, PIK3C2B, PIK3C2G, PIK3C3, PIK3CA, PIK3CB, PIK3CD, PIK3CG, PIK3R1, PIK3R2, PIK3R3, PIK3R4,
PIK3R5, PIK3R6, PIKFYVE, PIM1, PIM2, PIM3, PIN1, PIN4, PINK1, PINX1, PIP, PIP4K2A, PIP4K2B, PIP4K2C, PIP5K1A, PIP5K1B, PIP5K1C, PIP5KL1, PIPOX, PIR, PISD, PITPNA, PITPNB, PITPNM1, PITPNM3,
PITRM1, PITX1, PITX2, PITX3, PIWIL1, PIWIL2, PIWIL4, PJA1, PJA2, PKD1, PKDCC, PKLR, PKM, PKMYT1, PKN1, PKN2, PKN3, PKNOX1, PLA1A, PLA2G10, PLA2G12A, PLA2G12B, PLA2G15, PLA2G1B, PLA2G2A,
PLA2G2D, PLA2G2E, PLA2G2F, PLA2G3, PLA2G4A, PLA2G4C, PLA2G4D, PLA2G4E, PLA2G4F, PLA2G5, PLA2G6, PLA2G7, PLAA, PLAAT2, PLAAT3, PLAAT4, PLAG1, PLAGL1, PLAGL2, PLAT, PLAU, PLAUR, PLB1, PLBD1, PLBD2,
PLCB1, PLCB2, PLCB3, PLCB4, PLCD1, PLCD3, PLCD4, PLCE1, PLCG1, PLCG2, PLCH1, PLCH2, PLCL1, PLCL2, PLCXD1, PLCXD2, PLCXD3, PLCZ1, PLD1, PLD2, PLD3, PLD4, PLD6, PLEK, PLEKHA1,
PLG, PLIN1, PLIN2, PLK1, PLK2, PLK3, PLK4, PLK5, PLOD1, PLOD2, PLOD3, PLP1, PLPBP, PLPP1, PLPP2, PLPP3, PLPP4, PLPP5, PLPPR4, PLRG1, PLSCR1, PLTP, PM20D1, PMAIP1, PML,
PMM1, PMM2, PMPCA, PMPCB, PMS1, PMS2, PMVK, PNCK, PNKP, PNLIP, PNLIPRP1, PNLIPRP2, PNLIPRP3, PNN, PNP, PNPLA1, PNPLA2, PNPLA3, PNPLA4, PNPLA5, PNPLA6, PNPLA7, PNPLA8, PNPT1, PNRC1,
PNRC2, POC1B-GALNT4, POFUT1, POFUT2, POFUT3, POFUT4, POGLUT1, POLA1, POLA2, POLB, POLD1, POLD2, POLD3, POLD4, POLE, POLE2, POLE3, POLE4, POLG, POLG2, POLH, POLI, POLK, POLL, POLM,
POLN, POLQ, POLR1A, POLR1B, POLR1C, POLR1D, POLR1E, POLR1F, POLR1G, POLR1H, POLR2A, POLR2B, POLR2C, POLR2D, POLR2E, POLR2F, POLR2G, POLR2H, POLR2I, POLR2J, POLR2K, POLR2L, POLR2M, POLR3A, POLR3B,
POLR3C, POLR3D, POLR3F, POLR3G, POLR3GL, POLR3H, POLR3K, POLRMT, POM121, POMC, POMGNT1, POMGNT2, POMK, POMT1, POMT2, PON1, POP1, POP4, POP5, POP7, POR, PORCN, POT1, POU1F1, POU2AF1,
POU2F1, POU2F2, POU2F3, POU3F1, POU3F2, POU3F3, POU3F4, POU4F1, POU4F2, POU5F1, POU5F1B, POU5F2, POU6F1, POU6F2, PPA1, PPA2, PPARA, PPARD, PPARG, PPARGC1A, PPARGC1B, PPAT, PPCDC, PPCS, PPEF1,
PPEF2, PPIA, PPIAL4A, PPIAL4D, PPIB, PPIC, PPID, PPIE, PPIF, PPIG, PPIH, PPIL1, PPIL2, PPIL3, PPIL4, PPIL6, PPIP5K1, PPIP5K2, PPM1A, PPM1B, PPM1D, PPM1E, PPM1F, PPM1G, PPM1J,
PPM1K, PPM1L, PPM1M, PPME1, PPP1CA, PPP1CB, PPP1CC, PPP1R10, PPP1R12A, PPP1R13L, PPP1R1A, PPP1R1B, PPP1R2, PPP1R3A, PPP1R3B, PPP1R3C, PPP1R3D, PPP1R3E, PPP1R8, PPP1R9B, PPP2CA, PPP2CB, PPP2R1A, PPP2R2A, PPP2R3A,
PPP2R5B, PPP2R5C, PPP2R5D, PPP3CA, PPP3CB, PPP4R1, PPP4R2, PPP4R3A, PPP4R3B, PPP5C, PPP6C, PPRC1, PPT1, PPWD1, PQBP1, PRAG1, PRAME, PRCP, PRDM1, PRDM10, PRDM12, PRDM13, PRDM14, PRDM15, PRDM16,
PRDM2, PRDM4, PRDM5, PRDM6, PRDM7, PRDM8, PRDM9, PRDX3, PRDX4, PRDX6, PREB, PRELP, PREP, PREPL, PRG3, PRIM1, PRIM2, PRIMPOL, PRKAA1, PRKAA2, PRKAB1, PRKAB2, PRKACA, PRKACB, PRKACG,
PRKAG1, PRKAG2, PRKAG3, PRKAR1B, PRKAR2B, PRKCA, PRKCB, PRKCD, PRKCE, PRKCG, PRKCH, PRKCI, PRKCQ, PRKCSH, PRKCZ, PRKD1, PRKD2, PRKD3, PRKDC, PRKG1, PRKG2, PRKN, PRKRA, PRKX, PRLH,
PRLR, PRM1, PRM2, PRMT1, PRMT2, PRMT3, PRMT5, PRMT6, PRMT7, PRMT8, PRMT9, PROC, PROCA1, PRODH, PRODH2, PRORP, PROS1, PROX1, PROX2, PROZ, PRP4K, PRPF18, PRPF19, PRPF3, PRPF31,
PRPF38A, PRPF38B, PRPF39, PRPF4, PRPF40A, PRPF40B, PRPF6, PRPF8, PRPS1, PRPS1L1, PRPS2, PRPSAP1, PRPSAP2, PRR13, PRSS1, PRSS12, PRSS16, PRSS2, PRSS21, PRSS22, PRSS27, PRSS3, PRSS33, PRSS36, PRSS37,
PRSS38, PRSS41, PRSS42P, PRSS45P, PRSS46P, PRSS48, PRSS50, PRSS53, PRSS54, PRSS55, PRSS56, PRSS57, PRSS58, PRSS8, PRTFDC1, PRTN3, PRXL2B, PSAP, PSAPL1, PSAT1, PSEN1, PSEN2, PSENEN, PSIP1, PSKH1,
PSKH2, PSMA1, PSMA2, PSMA3, PSMA4, PSMA5, PSMA6, PSMA7, PSMA8, PSMB1, PSMB10, PSMB11, PSMB2, PSMB3, PSMB4, PSMB5, PSMB6, PSMB7, PSMB8, PSMB9, PSMC1, PSMC2, PSMC3, PSMC3IP, PSMC4,
PSMC5, PSMC6, PSMD1, PSMD10, PSMD11, PSMD12, PSMD13, PSMD14, PSMD2, PSMD3, PSMD4, PSMD5, PSMD6, PSMD7, PSMD8, PSMD9, PSME1, PSME2, PSME3, PSME4, PSMF1, PSPC1, PSPH, PSTK, PTAR1,
PTBP1, PTBP3, PTCD1, PTCD2, PTCD3, PTCH1, PTDSS1, PTDSS2, PTEN, PTF1A, PTGDR, PTGDS, PTGER3, PTGES, PTGES2, PTGES3, PTGIS, PTGR1, PTGR2, PTGS1, PTGS2, PTH, PTHLH, PTK2, PTK2B,
PTK6, PTK7, PTMA, PTMS, PTOV1, PTP4A1, PTP4A2, PTP4A3, PTPA, PTPDC1, PTPMT1, PTPN1, PTPN11, PTPN12, PTPN13, PTPN14, PTPN18, PTPN2, PTPN20, PTPN21, PTPN22, PTPN23, PTPN3, PTPN4, PTPN5,
PTPN6, PTPN7, PTPN9, PTPRA, PTPRB, PTPRC, PTPRD, PTPRE, PTPRF, PTPRG, PTPRJ, PTPRK, PTPRM, PTPRN, PTPRN2, PTPRO, PTPRR, PTPRS, PTPRT, PTPRU, PTPRZ1, PTRH1, PTS, PTTG1, PUDP,
PUF60, PURA, PURB, PUS1, PUS10, PUS3, PUS7, PUS7L, PUSL1, PWP1, PXDNL, PXK, PXN, PXYLP1, PYCARD, PYCR1, PYCR2, PYCR3, PYGB, PYGL, PYGM, PYM1, PYURF, QARS, QDPR,
QKI, QPCT, QPCTL, QPRT, QRSL1, QSOX1, QTRT1, QTRT2, RAB12, RAB27A, RAB3B, RAB3D, RAB40A, RAB40AL, RAB40B, RAB40C, RAB6A, RAB7A, RABGEF1, RABGGTA, RABGGTB, RACK1, RAD1, RAD17, RAD18,
RAD21, RAD21L1, RAD23A, RAD23B, RAD50, RAD51, RAD51AP1, RAD51B, RAD51C, RAD51D, RAD52, RAD54B, RAD54L, RAD9A, RAD9B, RAE1, RAF1, RAG1, RAG2, RALY, RAMAC, RAMP2, RAN, RANBP2, RARA,
RARB, RARG, RARRES2, RARS1, RARS2, RASL11A, RAX, RAX2, RB1, RB1CC1, RBBP4, RBBP5, RBBP6, RBBP7, RBBP8, RBCK1, RBFA, RBFOX1, RBFOX2, RBFOX3, RBKS, RBL1, RBL2, RBM10, RBM11,
RBM15B, RBM17, RBM20, RBM22, RBM23, RBM25, RBM26, RBM27, RBM28, RBM3, RBM38, RBM39, RBM4, RBM4B, RBM5, RBM6, RBM8A, RBMS1, RBMS2, RBMX, RBMY1A1, RBMY1B, RBMY1D, RBMY1E, RBP1

Gene list: primary metabolic process
The chemical reactions and pathways involving those compounds which are formed as a part of the normal anabolic and catabolic processes. These processes take place in most, if not all, cells of the organism. (Gene Ontology, GO_0044238)
Link: http://amigo.geneontology.org/amigo/term/GO:0044238
